Human adenovirus 12 protein VI
Homo sapiens, Enrichr library Virus-Host PPI P-HIPSTer 2020

Set type: human proteins that interact, or are predicted to interact, with a virus or viral protein
Resource: http://phipster.org/

Genes (22):
- UBC (ubiquitin C)
- STAT1 (signal transducer and activator of transcription 1)
- YWHAQ (tyrosine 3-monooxygenase/tryptophan 5-monooxygenase activation protein theta)
- HSPA4 (heat shock protein family A (Hsp70) member 4)
- YWHAB (tyrosine 3-monooxygenase/tryptophan 5-monooxygenase activation protein beta)
- HSPA8 (heat shock protein family A (Hsp70) member 8)
- EP300 (EP300 lysine acetyltransferase)
- YWHAE (tyrosine 3-monooxygenase/tryptophan 5-monooxygenase activation protein epsilon)
- APP (amyloid beta precursor protein)
- BAG3 (BAG cochaperone 3)
- STAT3 (signal transducer and activator of transcription 3)
- YWHAZ (tyrosine 3-monooxygenase/tryptophan 5-monooxygenase activation protein zeta)
- CTNNB1 (catenin beta 1)
- YWHAG (tyrosine 3-monooxygenase/tryptophan 5-monooxygenase activation protein gamma)
- SRC (SRC proto-oncogene, non-receptor tyrosine kinase)
- YWHAH (tyrosine 3-monooxygenase/tryptophan 5-monooxygenase activation protein eta)
- ATM (ATM serine/threonine kinase)
- CUL1 (cullin 1)
- SFN (stratifin)
- GRB2 (growth factor receptor bound protein 2)
- HSPA5 (heat shock protein family A (Hsp70) member 5)
- VARS1 (valyl-tRNA synthetase 1)
